Transcription factor: ZNF684 (zinc finger protein 684)
Species: Homo sapiens
Database: ChEA3, Enrichr query co-occurrence library
Content: the 300 genes that most often appear with the factor in gene lists submitted for enrichment analysis

Co-occurring genes (297):
EGR1, CTDSP2, NCOA3, HHAT, CDC7, IFI6, VSIG2, KIF14, RGS2, HOOK2, AURKB, CDK1, HOOK1, E2F2, POLR1B, ARID5B, IFI44, STIL, JUN, LMNB1, PMAIP1, LRIG1, CENPF, ASPM, MELTF,
NUF2, KIF2C, UBE2T, KIF20B, RAD54L, CXCL10, COLEC11, FANCA, EXO1, DTL, ID3, KIF11, SPDL1, SGO2, GADD45A, BHLHE40, IFI44L, IVNS1ABP, USP1, LCOR, ATF3, IFIT1, RSRP1, GADD45B, PIK3R3,
TRAF3, ZNF680, DEPDC1, DUSP5, CCNE2, CDC20, MTF2, SAMD9L, BLM, KLF6, CENPQ, CD58, BARD1, CENPE, PDIK1L, NDC80, IFIT3, RGS18, CHD6, SASS6, ZNF184, NFIA, SRCAP, CDCA8, POLR1G,
SAMD9, ISG15, PKN1, MRPL36, FEM1C, ATP2B4, GNPDA1, BRCA2, CENPU, GCH1, DDR2, ANP32E, STMN1, B3GNT2, FOS, ARRDC3, NEXN, PTBP2, DDOST, MT2A, ABCD3, RIGI, FBXO5, ID2, ZRANB2,
ERRFI1, TGFBR3, ADM, DDX60, DDIT4, KNL1, LMO4, CPT2, ZNF644, GBP1, ACADM, ESCO2, ZNF92, IFIH1, MARCKSL1, TTK, TOP2A, PBK, SLC38A2, TXNIP, ANLN, RRM2, RNF213, SERPINB8, PDE4DIP,
PRKCSH, H2BC21, ZMYM1, DNAJB4, DUSP12, NASP, PHLDA1, GMNN, STAT1, EEIG2, ITGB3BP, DLGAP5, LIN9, BLZF1, CCNA2, GTF2B, CDKN2C, TMED5, IFI16, PDPK1, MFSD2A, MCM10, PIGU, EFCAB7, SRSF10,
MTHFD2, DLEC1, E2F7, XAF1, G2E3, H1-2, MASTL, PLK4, OMA1, PLA2G4A, LBR, KIF18A, DHX8, PARPBP, BCAR3, EXO5, PXDN, OAS1, SLC7A11, ZZZ3, MIER1, ZNF691, ZFP69, ZBTB8A, RAD51AP1,
CCDC15, ZWINT, CCL2, ATAD2, TRIB1, IFIT5, ZNF273, SGK3, SRSF11, PAFAH2, NIPAL3, BIRC3, POPDC1, AUNIP, ZFP69B, ZNF267, DENND1B, AURKA, ECT2, SLC25A15, NIBAN1, TANK, SESN2, CDKN3, PLSCR1,
VRK1, CPOX, DDIAS, CXCL8, FOXN2, NABP1, CENPL, PRKACB, PIGK, PSRC1, PLPP3, PRDM2, TINAGL1, KNTC1, KIF15, CHAC2, RMI1, RAVER2, INSL3, CLSPN, HERC5, MAD2L1, SERTAD1, MKI67, CDC25A,
NCOA7, SGK1, DDIT3, MXI1, TRIM22, CDKN1A, WDR76, GBP3, LRP8, ARTN, CLIC4, MLF2, NEURL1, NUDT12, SLC16A1, CAMTA1, RAB8B, POLK, CIP2A, NEK2, IER5, ALG14, MAN1C1, RIMS3, RFC4,
ZFP36L2, SORT1, GBP2, ZBTB40, RFC3, CMPK2, MYLIP, TSC22D1, MT1X, MAT2B, SLC30A1, DBT, SSX2IP, ZMPSTE24, CCDC18, HMGB2, PRIM1, CLK4, SLF1, NFIL3, SMIM29, IL6R, ZNF302, PBX1, TNFSF10,
MXD1, BHLHE41, LDLR, DPYSL2, MYC, ARHGAP42, FAM111B, IFI27, SLC2A1, MCM2, MYSM1, NFYC, SMOC2, CACNA1A, RNF19B, CEP135, GBP4, PNPT1, IRF1, FADS1, CYP1B1, PCLAF
